Gene list: FOXM1 25889361 ChIP-Seq OE33 AND U2OS Human
Species: Homo sapiens
Database: Enrichr library ChEA 2022
Study: PMID:25889361
Set type: target genes near binding peaks of a transcription factor in ChIP experiments
Resource: https://maayanlab.cloud/chea3/

Genes (784):
AAR2, AASDH, ABCD3, ABHD11, ACACA, ACOT13, ACTA2, ACTL6A, AFG2A, AFMID, AGFG2, AGR2, AIMP2, AKIRIN2, ALKBH2, AMBRA1, ANAPC13, ANAPC5, ANKRD30BL, ANLN, ANP32E, AP5S1, APOLD1, ARF6, ARHGAP19,
ARHGEF39, ARID4B, ARL4A, ARL6IP1, ARL6IP6, ARPC1B, ASF1B, ASPM, ASXL1, ATAD2, ATAD5, ATF7IP, ATG13, ATL2, ATR, ATXN2L, ATXN7L1, AURKA, AURKB, B9D2, BABAM1, BANF1, BCAP29, BCKDHA, BCL6,
BCL9, BIRC2, BIRC5, BLM, BLOC1S1, BORA, BRAT1, BRD8, BRIP1, BRMS1, BSCL2, BTBD10, BTD, BUB1, BUB1B, BUB3, CALM2, CALM3, CAND1, CAT, CAV1, CBX3, CBX5, CCDC18, CCDC34,
CCDC77, CCDC85C, CCNA2, CCNB1, CCNB2, CCNF, CCNG2, CCNT1, CD58, CDC20, CDC25A, CDC25B, CDC25C, CDCA2, CDCA3, CDCA4, CDCA5, CDCA8, CDK1, CDK19, CDK2AP2, CDKN1B, CDKN2C, CDKN2D, CDKN3,
CENPA, CENPB, CENPE, CENPF, CENPL, CENPN, CENPO, CEP192, CEP55, CEP57, CEP63, CEP70, CEP76, CFLAR, CHAMP1, CHEK2, CIT, CKAP2, CKAP2L, CKAP5, CKS1B, CKS2, CLASP1, CLCN3, CLDN12,
CLINT1, CLP1, CMC2, CNIH4, CNOT1, CNOT3, COBLL1, COG4, COPS4, COPS6, COPS7A, COPS7B, COPZ1, COQ5, COQ7, COX19, COX8A, CRYM, CSTF1, CSTF2T, CTNNB1, CTNND1, CUL3, CUZD1, CYB5B,
CYCS, DAGLB, DARS2, DBF4, DBP, DCAF16, DCAF7, DCLRE1C, DCP1A, DCP2, DDB1, DDX39A, DDX50, DEPDC1, DEPDC1B, DEPDC5, DESI1, DHX8, DKC1, DKK1, DLGAP5, DNA2, DNAJB11, DNAJC9, DNMT3B,
DPH5, DPP9, DPY19L4, DR1, DRC9, DSTN, DTL, DTYMK, DUS3L, DUSP14, DUSP6, DYNLL1, DYNLL2, DYNLRB1, DYRK1A, DZIP3, E2F3, E2F7, E2F8, ECT2, EHD1, EHF, EIF1, EIF1AD, EIF2AK3,
EIF4B, EIF5B, ELP4, EMC9, ENC1, ENO4, EPS8, ERI2, ESPL1, ESRP1, ETV4, ETV5, EXOC6, EXOSC5, EXOSC6, EXPH5, EZH2, F11R, FADD, FAHD1, FAM110A, FAM111A, FAM133B, FAM24B, FAM53C,
FAM76B, FAR1, FBXO24, FBXO5, FERMT1, FKBP2, FLOT1, FNBP4, FOS, FOXA2, FOXM1, FOXN2, FOXQ1, FPGS, FRAT1, FTH1, FZD1, FZR1, GAR1, GAS2L3, GATA2, GDI2, GEM, GGNBP2, GGPS1,
GHITM, GIN1, GINS1, GLRX5, GMNN, GNB2, GORASP2, GOT1, GPHN, GPSM2, GRB7, GRK6, GSK3A, GSK3B, GSS, GSTCD, GSTT1, GTF3C5, GTPBP2, GTSE1, GUCD1, GULP1, HACL1, HACL2, HAGH,
HARBI1, HBP1, HDGF, HDLBP, HEXIM1, HIF1AN, HJURP, HMGA2, HMGB2, HMGB3, HMMR, HNRNPA0, HNRNPA1, HNRNPA2B1, HNRNPD, HNRNPF, HNRNPL, HNRNPUL1, HNRNPUL2, HOXA11, HOXB6, HP1BP3, HSCB, HSD17B11, HSD17B12,
HSP90B1, HSPA13, HSPB6, HSPD1, HSPE1, HYLS1, ICA1L, ID1, IER5, IFT140, IFT52, IFT80, IGF2BP3, IK, IKZF2, ILF2, ILF3, IMMP1L, IMMP2L, INCENP, ING3, INTS1, INTS12, INTS4, INTS5,
INTS7, IP6K2, IPO11, IPO4, IPO9, IQGAP3, ISOC2, IST1, JARID2, KATNB1, KBTBD2, KCTD9, KDM5A, KGD4, KIAA0586, KIAA1143, KIF11, KIF14, KIF15, KIF18A, KIF18B, KIF20A, KIF20B, KIF23, KIF24,
KIF2C, KIF4A, KIF5B, KIFC1, KLF6, KNSTRN, KPNA2, KPNB1, KRR1, KRT19, LBR, LENG1, LGALS1, LIAS, LIG3, LIN9, LIPG, LIPT2, LMNA, LMNB1, LRCH4, LRP4, LRR1, LRRC14, LRRC8B,
LRTOMT, LSM14B, LSM3, LSM5, LSR, LYSMD1, MAD2L1, MAD2L1BP, MAEA, MAF1, MAFB, MAGI1, MARK2, MATR3, MCM5, MDC1, MDM2, MDM4, MED19, MED29, MEPCE, METTL15, MGAT5B, MIS18BP1, MITD1,
MKI67, MKKS, MOB4, MON1B, MPLKIP, MPST, MRPL24, MRPL30, MRPL32, MRPL51, MRPS18B, MRPS5, MSH5, MSL2, MTF2, MTFR2, MTMR14, MVD, MXD3, MYH7B, MZT1, NAA20, NABP1, NABP2, NAGK,
NAIF1, NAPEPLD, NAV2, NCAPD2, NCAPD3, NCAPG, NCAPH, NCOA5, NDE1, NDUFA2, NDUFS8, NEK2, NET1, NEURL1B, NF2, NFE2L2, NFIA, NFYB, NIF3L1, NIPBL, NLE1, NNT, NOC3L, NOP56, NOP58,
NPEPL1, NPM1, NR1H2, NRAS, NUCKS1, NUCLEOLIN, NUDCD2, NUDT2, NUDT6, NUF2, NUMA1, NUP153, NUP160, NUP35, NUP98, NUSAP1, NVL, NXT1, ODF2, OIP5, ORMDL2, OSBP, OSMR, PABPC1L, PAF1,
PAIP2, PAK4, PAN3, PANK1, PARN, PARPBP, PASK, PAX6, PBK, PCBP1, PCF11, PCGF2, PCIF1, PCNA, PCNT, PCYT1A, PDCL, PDK2, PDZD11, PEX1, PFDN4, PGAP2, PGM2L1, PGP, PHF1,
PHF19, PHTF2, PI4K2A, PIF1, PIGT, PIH1D1, PIK3R3, PIM1, PIM3, PIP4K2B, PKM, PLEKHA1, PLGRKT, PLK1, PLK4, PMEPA1, PMS2, PMVK, POC5, POLD4, POLG, POLR3B, POLR3H, POR, PPIG,
PPIL3, PPM1B, PPP1R10, PPP1R13L, PPP1R35, PPP1R37, PPP1R7, PPP2R5C, PPP6R3, PRC1, PRKCI, PRPF40A, PRPSAP1, PRR11, PSMA2, PSMC4, PSMD13, PSMG2, PSMG3, PSRC1, PTBP1, PTCD1, PTGES2, PTGES3, PTRHD1,
PTTG1, PXMP4, QRICH1, RAB8A, RACGAP1, RAD21, RAD21L1, RANGAP1, RASSF1, RBBP5, RBBP8NL, RBM15, RBM23, RBM39, RBM48, RCCD1, RCN1, RDH5, RDM1, RECQL4, REEP4, RELA, RELT, RFC3, RGS3,
RGS5, RHEB, RHEBL1, RHNO1, RHOD, RND1, RNF26, RNF34, RNF38, RNF4, RNF44, RNFT2, RPL10, RPL35A, RPL9, RPN2, RPS8, RRBP1, RRM2, RTEL1, RTKN2, S100A2, SAC3D1, SACK1D, SAMD10,
SAPCD1, SAPCD2, SARNP, SCAF11, SCAMP1, SCLT1, SCNM1, SEMA4C, SEPHS1, SEPSECS, SERTAD1, SETD5, SETD6, SF1, SF3B3, SFPQ, SFR1, SGK3, SH3BP5L, SHARPIN, SHC1, SIRT3, SKA2, SKA3, SLC25A25,
SLC25A40, SLC25A45, SLC52A3, SLFN5, SLIT1, SLX4IP, SMAD3, SMAGP, SMC3, SMC4, SMIM14, SNAI3, SNIP1, SNRPD3, SNX5, SOCS7, SOX12, SOX4, SPAG5, SPATA2, SPRY4, SRC, SRRT, SRSF3, SRSF6,
SS18, STARD13, STAT1, STAT3, STIL, STK17B, STK35, STK4, STX16, SUCO, SUN2, SUPT3H, SUPT5H, SYVN1, TACC3, TACO1, TADA2A, TAF15, TAF4, TAF5, TAF8, TAGLN2, TBC1D22A, TBCCD1, TBL1XR1,
TCERG1, TCIRG1, TDP2, TECPR1, TEFM, TESK2, TFAP2A, TGIF1, TGIF2, THAP8, THAP9, THBD, TICRR, TIGD5, TIMM9, TIPE1, TK1, TM9SF4, TMBIM6, TMED5, TMEM120A, TMEM129, TMEM167A, TMEM245, TMEM41A,
TMEM60, TMEM71, TMEM91, TMPO, TMX2, TNFRSF6B, TNK2, TOMM40, TOP2A, TOPBP1, TOR1AIP1, TP53I13, TPX2, TRAF7, TRIB1, TRIM59, TRIM8, TRIP6, TROAP, TSEN15, TSPAN13, TST, TTC9C, TTF2, TTK,
TUBA1B, TUBA1C, TUBB4B, TULP3, TXNDC9, TXNIP, TYW2, UBALD2, UBE2C, UBE2S, UBE2T, UBE2V1, UBXN11, UCP2, UHRF1, USP1, USP13, USP15, USP19, USP5, VANGL1, VCPIP1, VKORC1, VPS26B, VPS51,
WARS2, WBP1, WDR11, WDR37, WDR62, WDR74, WEE1, XPC, XRCC4, XRCC6, YAP1, ZBTB45, ZBTB5, ZCCHC8, ZCWPW1, ZDHHC5, ZFAND3, ZFPL1, ZKSCAN5, ZMAT2, ZNF143, ZNF230, ZNF281, ZNF335, ZNF367,
ZNF503, ZNF518A, ZNF688, ZNF689, ZNF696, ZNF764, ZNF785, ZNF789, ZNHIT3
